Gene set: TG(22:2(13Z,16Z)/20:3(5Z,8Z,11Z)/22:5(4Z,7Z,10Z,13Z,16Z))
Species: Homo sapiens
Database: Harmonizome dataset HMDB Metabolites of Enzymes
Link: http://www.hmdb.ca/metabolites/HMDB54463
Set type: metabolite
Association: protein-metabolite associations by manual literature curation
Measurement: association by literature curation

Genes (34):
LPL LIPE MGLL LIPC APOE CETP P4HB MOGAT2 APOC3 PNPLA3 DGAT2 PNLIPRP1 LIPA CPT2 PNLIP APOB APOA1 LIPG CPT1B CEL MTTP DGAT1 APOA5 MOGAT3 CES1
PNLIPRP2 PLB1 MOGAT1 SLC27A1 PNPLA4 CPT1A CD36 APOA4 LIPF
